Organism: Candida albicans SC5314
Source: Gene Ontology annotations
Aspect: biological process
Evidence codes: IBA biological aspect of ancestor

Genes annotated directly: involved in, IBA (7):
ATG13, ATG18, ATG9, CAALFM_C103330CA, CAALFM_C405350WA, CAALFM_CR06520CA, YPT53

GO term: protein localization to phagophore assembly site
Any process in which a protein is transported to, or maintained at, the phagophore assembly site (PAS).
Identifier: GO:0034497
Synonyms: protein localisation to phagophore assembly site; protein localization to PAS
Parent terms: is a intracellular protein localization; part of autophagosome assembly
